# autosomal recessive nonsyndromic deafness 7

Organism: Homo sapiens
Source: Alliance of Genome Resources disease annotations
Evidence codes: IAGP association of genotype and phenotype; IEA electronic annotation

An autosomal recessive nonsyndromic deafness that is characterized by prelingual onset with severe to profound, stable hearing loss and has material basis in mutation in the TMC1 gene on chromosome 9q21.

Associated genes (1):
- TMC1 (transmembrane channel like 1): implicated, IAGP | implicated via orthology, IEA based on Tmc1 (Mmu)

Identifier: DOID:0110520
Synonyms: autosomal recessive deafness 11; autosomal recessive deafness 7; AUTOSOMAL RECESSIVE NONSYNDROMIC HEARING LOSS 7; DFNB11; DFNB7
Parent terms: is a autosomal recessive nonsyndromic deafness
